plasma lipoprotein particle remodeling
Mus musculus, Gene Ontology annotations

The acquisition, loss or modification of a protein or lipid within a plasma lipoprotein particle, including the hydrolysis of triglyceride by hepatic lipase, with the subsequent loss of free fatty acid, and the esterification of cholesterol by phosphatidylcholine-sterol O-acyltransferase (lecithin cholesterol acyltransferase; LCAT).

Identifier: GO:0034369
Synonyms: plasma lipoprotein particle remodelling
Parent terms: is a protein-lipid complex remodeling; is a plasma lipoprotein particle organization; part of regulation of plasma lipoprotein particle levels
Child terms with annotated genes: triglyceride-rich lipoprotein particle remodeling (9); low-density lipoprotein particle remodeling (13); high-density lipoprotein particle remodeling (18); plasma lipoprotein particle oxidation (1)
Aspect: biological process
Evidence codes: IEA electronic annotation; ISO sequence orthology

Genes annotated directly (1):
- Apoc1 (apolipoprotein C-I): involved in, IEA; ISO

Further genes annotated to more specific terms (29):
Abcg1, Pnlip, Apoa5, Pnliprp1, Apoe, Apoa2, Scarb1, Pnliprp2, Pltp, Apoa4, Lcat, Pla2g12b, Apoa1, Pla2g2e, Apoc2, Lipg, Pla2g3, Pla2g10, Apoh, Apoc3, Lpl, Apom, Pla2g7, Lipc, Mpo,
Pla2g5, Mttp, Abca5, Apob
